Organism: Aspergillus nidulans FGSC A4
Source: Gene Ontology annotations
Aspect: molecular function
Evidence codes: IBA biological aspect of ancestor

Genes annotated directly (1):
- ANIA_04890 (putative SNARE-dependent exocytosis protein (Sro7)): enables, IBA

GO term: myosin II binding
Binding to a class II myosin, any member of the class of 'conventional' double-headed myosins that includes muscle myosin.
Identifier: GO:0045159
Parent terms: is a myosin binding
